Organism: Candida albicans SC5314
Source: Gene Ontology annotations
Aspect: molecular function
Evidence codes: IBA biological aspect of ancestor; IEA electronic annotation

Genes annotated directly (5):
- CAALFM_C301610WA (uncharacterized protein): enables, IBA
- CAALFM_C700300WA (ubiquinone biosynthesis protein): enables, IBA
- CKS1 (cyclin-dependent protein kinase regulatory subunit): enables, IEA
- NUF2 (kinetochore-associated Ndc80 complex subunit): enables, IBA
- TOR1 (phosphatidylinositol kinase-related protein kinase): enables, IEA

Further genes annotated to more specific terms (97):
COF1, CAALFM_C306050CA, ARC19, CAALFM_C110330CA, ARC15, BNI1, CAG1, SLA2, ISW2, CAALFM_C503670CA, RPN11, CAALFM_C204850CA, CAALFM_C304870WA, CAALFM_CR00600CA, GIN1, SRP101, SUI2, MAD2, CAALFM_C401950WA, CAALFM_C105360CA, CAALFM_C101490WA, SSH1, CAALFM_C102430CA, PRA1, MYO5,
RPP1B, SNL1, RPN13, CRN1, NMD3, HHT21, TIF3, CDH1, RSC9, ABP1, ARC18, CAALFM_C502390CA, EFT2, HHT1, POB3, RPP1A, SMB1, HIR3, CAALFM_C600660CA, RAD51, ERB1, DLH1, ZUO1, CAALFM_C401130CA, RAD23,
HHO1, CDC68, CAALFM_C109300CA, CDC20, CAALFM_CR07080WA, CSE4, ARC35, CAALFM_C700830CA, TSR1, SSU81, MRS7, IQG1, TPM2, RLI1, SPT6, UBP6, CAALFM_C306970WA, MYO1, CAALFM_CR03950WA, ARP3, SUI1, SAC6, CAALFM_C602470WA, GPA2, SCM3,
CAALFM_CR10810CA, ARC40, CAALFM_C206200CA, CAALFM_CR03520CA, CAALFM_C601350WA, CAALFM_CR01820WA, CAALFM_C600190WA, APC1, RIX7, HIR2, BNR1, HIR1, ABP2, RIA1, ASC1, CAALFM_C103360WA, ARP2, SEC61, CAALFM_CR01180WA, CAALFM_C109840CA, CAALFM_C206770WA, MYO2

GO term: protein-containing complex binding
Binding to a macromolecular complex.
Identifier: GO:0044877
Synonyms: protein complex binding
Parent terms: is a binding
Child terms with annotated genes: integrin binding (1); anaphase-promoting complex binding (5); nucleosome binding (17); G-protein beta/gamma-subunit complex binding (2); ribonucleoprotein complex binding (32); actin filament binding (29); fibrinogen binding (1); proteasome binding (6); Arp2/3 complex binding (3); Swi5-Sfr1 complex binding (2); nascent polypeptide-associated complex binding (1)
